prothoracic tarsal segment 3
Drosophila melanogaster, FlyBase phenotype annotations (phenotypic class, or the anatomical structure affected)

Third tarsal segment of the prothoracic leg. Proximally it articulates with the tarsal segment 2, and distally with the fourth tarsal segment.

Identifier: FBbt:00004672
Synonyms: T1 tarsal segment 3
Parent terms: is a tarsal segment 3; is a prothoracic tarsal segment

Genes whose perturbation gives this phenotype (3):
- bab1 (bric a brac 1): bab1<PR24> PMID:7910551; bab1<PR10> PMID:7910551
- dac (dachshund): dac<1> PMID:7821215; dac<3> PMID:7821215
- ex (expanded): ex<e1> PMID:8269855
